Transcription factor: TP53 (tumor protein p53)
Species: Homo sapiens
Database: ChEA3 tissue library, upper GI
Content: genes co-expressed with the factor in samples of this tissue

Co-expressed genes (300):
HSD17B2, FABP5P10, RP11-93K22.1, NMNAT1P1, OTOG, RPS3AP30, RP11-326E7.1, SKP1P1, USP8P1, LYPD4, FABP5P1, H3C9P, EID2B, RP11-397P13.7, GPSM3, CCDC102B, RPL23AP46, EDNRB, SLC12A8, TMEM106B, JPH1, AC138517.4, GDAP2, LIN28B, STC1,
RPL23AP83, CCL2, DCD, LIMCH1, NFKBIA, NPM1P40, OPCML, SMAD5, KLLN, MTUS2, PPM1N, SDC3, RP1-309K20.6, LMOD3, PWWP3B, CTD-2062F14.2, PCDHB1, MSX1, RIC8B, SENP5, RP11-266I3.1, LCMT2, RP11-325O24.5, AC006509.7, EPDR1,
PLPPR4, GDPGP1, NABP1, KLHL34, SLITRK2, GPM6A, CACNA1A, PRRG3, CMTM5, ZNF26, GCNT4, CRB1, MYOG, KCNJ3, PARD6B, SULT1A1, TTC19, PLCE1, SCIN, SHOX, ZNF397, RP11-217O12.1, RP11-93O17.2, TTC39C, APOOL,
SLC2A4, HSPA8P1, RYR3, SYT14, LRTM1, HMGN1P14, RP11-290O12.1, SINHCAFP3, TRIM41, TPH1, GABBR2, WIPF3, ZNHIT1, ZNF385D, HS3ST1, PLA2G4C, PLEKHA3, RP11-179A10.2, SLC30A7, ZNF414, TTC28, SDAD1P1, HNRNPA1P54, WDR43, SLC60A2P1,
FADS3, SLC3A1, ZNF268, HEPACAM, NCALD, SEMA4D, NTNG1, ENO4, ZNF70, RP11-113I24.1, RP11-151H2.3, PRCP, PPARA, MIA2, SLX4IP, SCYL3, SALL1, TUBA8, MIXL1, SELENOS, DPPA4, RP11-628J14.1, RP5-994D16.11, SLC13A5, ZNF7,
ITGAX, L2HGDH, PDGFA, ZNF280B, MINAR2, ATP5MC1, FAM107A, IL15, PCDHGA10, MIMS1, H2AJ, RPL7P59, CHST5, ESRRB, AC008264.4, USP8, CCNI2, USF1, OSBPL6, GRIN2A, RP11-354K4.1, DCUN1D3, RIT1, ARID3A, RPGRIP1,
NR6A1, GBP1P1, RP11-484L7.1, PRF1, SPHAR, TIMM50, CLEC14A, BICC1, FOXP1, ARHGEF26, ADAM17, NIT2, ME2, ZBTB20, HSPA4, SPATA4, HOXA2, NAV3, MAFF, SOCS2, AC109486.1, BROX, MSR1, SPATA17, BTBD9,
HS3ST3B1, ZNF302, BAP1, ACAA1, FLRT1, GPR85, SCAND2P, PLD5, CD47, GTF2H5, TRABD2A, ZNF426, SIX3, IFITM2, HTR7P1, MIX23, RP11-154D6.2, GTF2IP13, SENP7, MTND1P23, OR9Q1, ZSWIM1, RP11-229P13.2, PSMB9, MTHFD2P1,
BCDIN3D, RP3-455H14.1, MMAB, SRGAP2B, CAMK2B, SAG, FGF12, DIRAS3, FBXL18, ATP5F1A, PLEKHA5, CHST12, EFR3B, AC008914.1, AC008810.1, AL135745.1, CNOT7, UBE2W, SRGAP1, INSC, MACC1, RDH11, SSH1, GIGYF1, PCNX2,
AVL9, RP11-694O4.1, COL8A1, ORC6, RP11-38O23.4, SRSF6, HRH2, RPSAP48, CNKSR2, SYCP1, SCLY, RNASEH2B, ALDH2, ACTR10, DSEL, GMFB, ATAD3C, TFDP2, EYA1, PGBD4, ZNF83, CDIN1, GSTM3, RP11-617J18.1, ASB15,
FGF8, CARD8, PTEN, VRK3, EMP3, TIMM44, COX7B, ZMAT4, RP11-51L5.5, NEUROD2, NOG, RPS3AP46, CNNM2, CNTLN, RGS12, CPEB1, GJD2, VWC2, TM2D2, RP11-24B13.2, ADH6, BTBD7P1, UBTFL9, YIPF4, VRTN,
RP5-928E24.4, KIR3DX1, NKX3-1, MAPRE3, PGM1, RP11-745O10.4, TMEM216, ZNF804A, KPNB1, BTN3A2, USP28, LEPROTL1, RP4-569D19.5, ANKRD1, B3GAT2, EMX2, WDPCP, HTATSF1P1, RIC3, AC004057.1, PXMP4, CTD-2299E8.1, LMO3, REX1BD, RABAC1
